long-term synaptic potentiation
Xenopus tropicalis, Gene Ontology annotations

A process that modulates synaptic plasticity such that synapses are changed resulting in the increase in the rate, or frequency of synaptic transmission at the synapse.

Identifier: GO:0060291
Parent terms: is a regulation of synaptic plasticity; is a positive regulation of synaptic transmission
Aspect: biological process
Evidence codes: IBA biological aspect of ancestor

Genes annotated directly: involved in, IBA (7):
- grin2b (glutamate receptor, ionotropic, N-methyl D-aspartate 2B)
- rgs14 (regulator of G-protein signaling 14)
- grin2a (glutamate receptor, ionotropic, N-methyl D-aspartate 2A)
- slc24a1 (solute carrier family 24 member 1)
- grin2c (glutamate receptor, ionotropic, N-methyl D-aspartate 2C)
- grin2d (glutamate receptor, ionotropic, N-methyl D-aspartate 2D)
- slc24a2 (solute carrier family 24 member 2)
